Organism: Gallus gallus
Source: miRDB v6.0
Method: targets predicted by MirTarget, scored from 50 to 100; a score above 80 is most likely real

Predicted targets, score 80 to 90 (48):
- ABHD2 (abhydrolase domain containing 2)
- AFTPH (aftiphilin)
- AK1 (adenylate kinase 1)
- ANGPT2 (angiopoietin 2)
- ANO3 (anoctamin 3)
- AQP11 (aquaporin 11)
- ASB8 (ankyrin repeat and SOCS box containing 8)
- ATRN (attractin)
- B9D1 (B9 domain containing 1)
- BBIP1 (BBSome interacting protein 1)
- CAPN2 (calpain 2)
- CBX1 (chromobox 1)
- CELF4 (CUGBP Elav-like family member 4)
- CXCR8 (C-X-C motif chemokine receptor 8)
- DAB2 (DAB adaptor protein 2)
- DACH2 (dachshund family transcription factor 2)
- DEXI (Dexi homolog)
- DUSP28 (dual specificity phosphatase 28)
- FCN2 (ficolin 2)
- FNIP2 (folliculin interacting protein 2)
- G3BP2 (G3BP stress granule assembly factor 2)
- GOSR2 (golgi SNAP receptor complex member 2)
- ITGB8 (integrin subunit beta 8)
- KIAA0825 (KIAA0825)
- MID1 (midline 1)
- NHLRC3 (NHL repeat containing 3)
- NR1H3 (nuclear receptor subfamily 1 group H member 3)
- NR6A1 (nuclear receptor subfamily 6 group A member 1)
- POU6F2 (POU class 6 homeobox 2)
- PPM1E (protein phosphatase, Mg2+/Mn2+ dependent 1E)
- PTAR1 (protein prenyltransferase alpha subunit repeat containing 1)
- RD3 (retinal degeneration 3)
- RORA (RAR related orphan receptor A)
- RWDD2A (RWD domain containing 2A)
- SH3PXD2B (SH3 and PX domains 2B)
- SLC25A24 (solute carrier family 25 member 24)
- SMC6 (structural maintenance of chromosomes 6)
- STRN (striatin)
- TARDBP (TAR DNA binding protein)
- TBC1D16 (TBC1 domain family member 16)
- TJP1 (tight junction protein 1)
- TMEM68 (transmembrane protein 68)
- TMTC2 (transmembrane and tetratricopeptide repeat containing 2)
- TNS3 (tensin 3)
- TRIB2 (tribbles pseudokinase 2)
- UBIAD1 (UbiA prenyltransferase domain containing 1)
- UNC5C (unc-5 netrin receptor C)
- VTI1B (vesicle transport through interaction with t-SNAREs 1B)

Predicted targets, score 90 to 100 (25):
FZD4 TMEM230 ZBTB8OS NAA25 PRTG RALYL SSBP3 NR3C2 PPP3R1 CDH11 MAGI2 SNW1 METTL16 TRMU TADA2A GPR146 ITSN2 TOX2 CLTC COL4A3 CELF1 MEF2A KCTD12 ELK3 CAPN9

Transcript models since retired from RefSeq, score 80 or more (39):
XM_015282802, XM_015279604, XM_015276099, XM_004945743, XM_015275621, XM_015275744, XM_015297556, XM_015275746, XM_015275741, XM_015275740, XM_015275747, XM_015278958, XM_015282803, XM_004935336, XM_015294155, XM_015282797, XM_015275742, XM_015275300, XM_015279602, XM_015283865, XM_015282801, XM_015283984, XM_015279603, XM_015299167, XM_015294156,
XM_015290688, XM_015282800, XM_015278977, XM_015278976, XM_004944967, XM_015288854, XM_015282804, XM_015279605, XM_015276101, XM_015278981, XM_015295605, XM_015285037, XM_015277410, XM_015278979

microRNA: gga-miR-12232-3p
